# GO0034613 cellular protein localization

Organism: Mus musculus
Source: miEAA, miRWalk GO mature

microRNAs (23):
- mmu-let-7b-5p
- mmu-miR-124-3p
- mmu-miR-125b-5p
- mmu-miR-133a-3p
- mmu-miR-136-5p
- mmu-miR-149-5p
- mmu-miR-15a-5p
- mmu-miR-16-5p
- mmu-miR-17-5p
- mmu-miR-181a-5p
- mmu-miR-1a-3p
- mmu-miR-200a-3p
- mmu-miR-223-3p
- mmu-miR-26a-5p
- mmu-miR-301b-3p
- mmu-miR-31-5p
- mmu-miR-324-3p
- mmu-miR-340-5p
- mmu-miR-34b-5p
- mmu-miR-425-5p
- mmu-miR-541-5p
- mmu-miR-7b-5p
- mmu-miR-9-5p
